microRNA set: FGF22
Species: Homo sapiens
Database: miEAA, miRTarBase mature

microRNAs (1):
hsa-miR-132-3p
